Structure: syncytiotrophoblast
Species: Mus musculus
Database: Alliance of Genome Resources curated wild-type expression
Identifier: EMAPA:16068
Parent terms: part of ectoplacental cone
Aspect: anatomical structure

Genes expressed here (14):
- Cd34 (CD34 antigen): (TS13, immunohistochemistry) PMID:18981216
- Dsp (desmoplakin): (TS10, immunohistochemistry) PMID:16086310
- Frs2 (fibroblast growth factor receptor substrate 2): (TS10, RNA in situ) PMID:11335123
- Gcm1 (glial cells missing homolog 1): (TS15, RNA in situ) PMID:21118999; (TS15, RNA in situ) PMID:18981216; 1 more
- H19 (H19, imprinted maternally expressed transcript): (TS12, RNA in situ) PMID:8575319
- Hgf (hepatocyte growth factor): (TS17, RNA in situ) PMID:33455972
- Jag1 (jagged 1): (TS17, RNA in situ) PMID:23665443
- Jag2 (jagged 2): (TS17, RNA in situ) PMID:23665443
- Maged1 (MAGE family member D1): (TS10, RNA in situ) PMID:12204258
- Met (met proto-oncogene, receptor tyrosine kinase): (TS17, RNA in situ) PMID:33455972
- Prss8 (serine protease 8 (prostasin)): (TS15, RNA in situ) PMID:17174946
- Spint1 (serine protease inhibitor, Kunitz type 1): (TS17, immunohistochemistry) PMID:23467409; (TS15, RNA in situ) PMID:17174946
- St14 (suppression of tumorigenicity 14 (colon carcinoma)): (TS15, RNA in situ) PMID:17174946
- Vegfa (vascular endothelial growth factor A): (TS15, RNA in situ) PMID:18981216
